Organism: Homo sapiens
Source: miEAA, miRTarBase mature

microRNAs (5):
hsa-let-7b-5p, hsa-miR-1226-3p, hsa-miR-23b-3p, hsa-miR-30a-5p, hsa-miR-320a-3p

microRNA set: INTS11
